Organism: Homo sapiens
Source: Harmonizome dataset DisGeNET Gene-Disease Associations
Set type: disease
Association: gene-disease associations curated from genetic association studies
Measurement: genetic association by data aggregation from genome-wide association and other genetic association studies

Genes (106):
TLR4, MS4A1, FOLR2, TLR3, CXCL8, HLA-DRB1, IFNA13, TLR2, IRF3, WDR5, SARS1, IFNG, IL18R1, PVR, CAMKMT, CEACAM5, LAMP3, ADAR, CD46, KPNB1, NR1I2, CALM1, TLR8, AGBL2, GLB1,
SLAMF1, SEC14L2, IL13, APOBEC3G, RBPMS, RIGI, SLC5A5, NXF1, MYBPH, IL6, ATP2C1, HSPA5, CCL20, IFNAR1, SRL, MYD88, CD19, MX1, USO1, ERBB2, CHEK1, IL2, CALM2, TFPI, AGTPBP1,
FOLR1, EGFR, MRC1, IL10, APRT, STAT1, FLNB, CANX, CSF2, PLAAT4, KDELR2, IL4R, IL7R, IL4, TRIM25, TRIM5, STAT2, HPRT1, IFI44L, IFNA1, ALB, MFAP1, IFIH1, PRDX1, ASAH1,
CCL1, PROM1, EIF2AK2, RBM45, CBLIF, KRIT1, IDO1, SARDH, NECTIN4, TNFRSF8, IL12B, MFSD6, VMA22, CD207, IL17A, LAMC2, ERVW-1, OCA2, DPT, LBR, SARS2, IFNAR2, HLA-A, AKT1, CALM3,
LSAMP, EBI3, MYOM2, ROBO3, PYCR1, HLA-DQA1

Set: Measles
A viral infectious disease that results_in infection located_in skin, has_material_basis_in Measles virus, which is transmitted_by contact with oronasal secretions, or semen of an infected person. The infection has_symptom fever, has_symptom cough, has_symptom coryza, has_symptom conjunctivitis, and has_symptom maculopapular, erythematous rash. (Human Disease Ontology, DOID_8622)
Link: https://www.disgenet.org/browser/0/1/0/C0025007
